Organism: Sus scrofa
Source: Gene Ontology annotations
Aspect: biological process
Evidence codes: IEA electronic annotation

Genes annotated directly (2):
- NPPC (natriuretic peptide C): involved in, IEA
- NPR2 (natriuretic peptide receptor 2): involved in, IEA

GO term: cumulus cell differentiation
The process in which a subpopulation of granulosa cells surrounding the oocyte acquires the specialized features of an ovarian cumulus cell.
Identifier: GO:0001549
Synonyms: ovarian cumulus cell differentiation
Parent terms: is a developmental process involved in reproduction; is a granulosa cell differentiation; part of antral ovarian follicle growth; part of fused antrum stage
